AML versus CD34+ BLAST GENES
Homo sapiens, Enrichr library Enrichr Users Contributed Lists 2020

Set type: gene lists contributed by users
Resource: https://maayanlab.cloud/Enrichr

Genes (438):
AAK1, ADAM10, ADAM9, ADAP1, ADAP2, ADCY7, ADCY9, ADD3, ADGRA2, ADGRE2, ADGRE5, ADRB2, AGFG1, AHR, ALDH3B1, ALOX5, ALOX5AP, ANKRD12, ANXA2, ANXA2P2, AOAH, APOBR, APOC2, APOC4, AQP3,
AQP9, ARF6, ARHGAP26, ARHGEF40, ARL4C, ARRB2, ATG7, ATM, ATP2B1, ATP6V0B, BAG4, BAHCC1, BCL2A1, BCL6, BHLHE40, BID, BIK, C1QA, C3AR1, C5AR1, CALM1, CALM2, CALM3, CAP1, CAPG,
CAPN2, CASP1, CCL15, CCL18, CCL23, CCL3, CCL3L1, CCL3L3, CCL4, CCL4L1, CCL4L2, CCL5, CCNA1, CCR1, CCR2, CD14, CD163, CD180, CD1D, CD2, CD300C, CD33, CD36, CD3D, CD4,
CD44, CD86, CD93, CD96, CDA, CDC42, CDC42EP3, CDC50A, CDKN1A, CDKN2A, CDKN2D, CEBPA, CEBPD, CES1, CES1P1, CFD, CFP, CHD7, CHST15, CHST7, CKLF, CLEC10A, CLEC4A, CLEC7A, COL4A5,
CORO1A, COTL1, CPD, CPQ, CRIP1, CRISPLD2, CSF1R, CSF2RA, CSGALNACT2, CST3, CSTA, CTBS, CTSA, CTSB, CTSD, CTSH, CTSL, CTSS, CTSV, CTSZ, CX3CR1, CYBA, CYBB, CYLD, CYTH4,
DBI, DDA1, DEFA5, DEFB1, DENND3, DIAPH1, DIAPH2, DMXL2, DOK2, DPEP2, DUSP5, DUSP6, DYSF, EFR3A, EHBP1L1, EMP3, ENTPD1, EPS8, EVI2A, EVI2B, F13A1, F8, FBP1, FCER1G, FCGR1A,
FCGR1BP, FCGR2A, FCGR2B, FCGR2C, FCGR3A, FCGR3B, FCN1, FCN2, FEM1B, FGL2, FGR, FLNA, FLT3, FMNL1, FNDC3B, FOSL2, FOXC1, FPR1, FUT4, FXYD6, FXYD6P3, FYN, GABARAPL1, GABARAPL3, GAS7,
GFI1, GGA2, GLIPR1, GMFB, GNAI2, GNPDA1, GNS, GPR183, GPR65, GRN, GZMA, GZMB, GZMH, HBEGF, HCAR2, HCAR3, HCK, HIP1, HK3, HLX, HMOX1, HNMT, HOMER3, HOXB6, IFI30,
IFNGR1, IGF2R, IGFBP2, IGHA1, IGHA2, IGHG1, IGHG2, IGHG3, IGHG4, IGHM, IGHV6-1, IGKC, IGSF6, IL10RA, IL10RB, IL13RA1, IL17RA, IL1RAP, IL1RN, IL3RA, IL6R, IQGAP1, IRAK3, IRF7, ITGAL,
ITGAM, ITGAX, ITGB2, ITGB7, JAG1, KCNQ1, KCTD12, KIAA0232, KIAA0513, KLHL2, KLRB1, KLRC4-KLRK1, KLRK1, KYNU, LAMP2, LCK, LCP1, LGALS1, LGALS2, LGALS3, LILRA1, LILRA2, LILRA3, LILRA4, LILRA6,
LILRB1, LILRB2, LILRB5, LMNA, LONRF1, LPP, LPXN, LRPAP1, LST1, LTC4S, LY86, LYST, LYZ, MAFB, MALT1, MAN2B1, MAP3K2, MAP4K4, MAPKAPK2, MARCKS, MEF2A, MEF2D, MILR1, MIR22, MIR22HG,
MNDA, MRC1, MS4A6A, MS4A6E, MTMR11, MX1, MX2, MXRA7, MYO1F, MYO5A, MYOF, NAAA, NADK, NAIP, NCF1, NCF1B, NCF1C, NCF2, NCOA3, NEDD9, NETO2, NFIL3, NID1, NKG7, NLRP1,
NLRP3, NOD2, NPL, NRIP3, NRXN2, OLFML2A, OSTM1, P2RY13, PARP8, PBX3, PCIF1, PDE4A, PDE8A, PDLIM2, PDXK, PHLDA1, PHLDA2, PIK3R2, PILRB, PLAUR, PLBD1, PLD3, PLEKHB2, PLEKHO1, PLP2,
PLXNB2, PPP2R5C, PRF1, PRKCA, PRKCB, PRKCD, PSAP, PSTPIP1, PTAFR, PTGER4, PTPRE, PYHIN1, QPRT, RAB11FIP1, RAB20, RAB2A, RAB31, RAB5C, RAP2C, RASGRP3, RASSF2, RBKS, RBM47, RCBTB2, REEP5,
RIOK3, RNASE2, RNASE3, RNASE6, RNASET2, RNF19B, RNH1, RNPEP, RUNX1, S100A10, S100A11, S100A8, S100A9, SAMHD1, SCPEP1, SERPINA1, SERPINB2, SFXN3, SGK1, SH2B3, SH2D1A, SH3BGRL3, SH3BP5, SH3GL3, SHTN1,
SIGLEC6, SIRPA, SLC11A1, SLC15A2, SLC15A3, SLC16A3, SLC27A3, SLC31A2, SLC67A1, SLC7A7, SMPDL3A, SNN, SORT1, SPI1, SPP1, SRGN, STAB1, STAR, STK17B, STX11, SUCLG2, SYNE3, TBC1D8, TCIRG1, TESC,
TGOLN2, TIGAR, TIMP1, TIMP2, TLE4, TLR2, TLR4, TMEM176A, TMEM176B, TNF, TNFAIP2, TNFRSF1B, TNFSF12, TNFSF12-TNFSF13, TNFSF13, TOM1, TPP1, TRA, TRAC, TRAPPC10, TREM1, TRGC1, TRGC2, TRIB1, TWF1,
TYMP, TYROBP, UGCG, UPP1, USP3, VCAN, VNN1, WT1, ZBTB43, ZMAT3, ZNF185, ZNF467, ZYX
